# compound 3 [PMID: 23849879]

Organism: Homo sapiens
Source: Probes & Drugs

Targets (6):
- F2 (coagulation factor II, thrombin): biochemical pActivity 6.26
- KLK14 (kallikrein related peptidase 14): inhibitor; biochemical pActivity 5.89
- KLK5 (kallikrein related peptidase 5): inhibitor; biochemical pActivity 6.57
- KLK7 (kallikrein related peptidase 7): inhibitor; biochemical pActivity 7.4
- MAPT (microtubule associated protein tau): biochemical pActivity 4.9
- ST14 (ST14 transmembrane serine protease matriptase): inhibitor; biochemical pActivity 6.24
